15-hydroxyprostaglandin dehydrogenase (NAD+) activity
Macaca mulatta, Gene Ontology annotations

Catalysis of the reaction: (5Z,13E)-(15S)-11-alpha,15-dihydroxy-9-oxoprost-13-enoate + NAD+ = (5Z,13E)-11-alpha-hydroxy-9,15-dioxoprost-13-enoate + NADH + H+.

Identifier: GO:0016404
Parent terms: is a oxidoreductase activity, acting on the CH-OH group of donors, NAD or NADP as acceptor
Aspect: molecular function
Evidence codes: IBA biological aspect of ancestor; IEA electronic annotation; ISS sequence or structural similarity

Genes annotated directly (1):
- HPGD (15-hydroxyprostaglandin dehydrogenase): enables, IBA; IEA; ISS
